GO term: thiamine transmembrane transporter activity
Species: Candida albicans SC5314
Database: Gene Ontology annotations
Description: Enables the transfer of thiamine from one side of a membrane to the other. Thiamine is vitamin B1, a water soluble vitamin present in fresh vegetables and meats, especially liver.
Identifier: GO:0015234
Synonyms: thiamin permease activity; thiamin transmembrane transporter activity; thiamine permease activity; vitamin B1 transporter activity
Parent terms: is a vitamin transmembrane transporter activity; is a azole transmembrane transporter activity; is a sulfur compound transmembrane transporter activity
Aspect: molecular function
Evidence codes: IBA biological aspect of ancestor

Genes annotated directly (1):
- CAALFM_C206520CA (thiamine transporter): enables, IBA
